KLHDC3 (Homo sapiens): relations recorded in curated interaction databases

KLHDC3 interacts with AFDN (IntAct/BioGRID) [PMID 28514442, 33961781]; ARIH1 (IntAct/BioGRID) [PMID 27565346, 28514442, 33961781]; BRAP (IntAct/BioGRID) [PMID 26186194, 28514442, 33961781]; C3orf33 (BioGRID) [PMID 26186194, 33961781]; CDH19 (BioGRID) [PMID 28514442, 33961781]; CDKN2A (BioGRID) [PMID 35468939]; CHCHD4 (BioGRID) [PMID 33961781]; CLASP2 (IntAct/BioGRID) [PMID 28514442, 33961781]; CLUH (BioGRID) [PMID 33961781]; COIL (BioGRID) [PMID 33961781]; COPS2 (IntAct/BioGRID) [PMID 26186194, 28514442, 33961781]; COPS3 (BioGRID) [PMID 33961781]; COPS5 (BioGRID) [PMID 33961781]; COPS6 (IntAct/BioGRID) [PMID 26186194, 28514442, 33961781]; COPS7B (BioGRID) [PMID 33961781]; COPS8 (BioGRID) [PMID 33961781]; CRTAC1 (IntAct/BioGRID) [PMID 28514442, 33961781]; CRYBG2 (BioGRID) [PMID 33961781]; CSNK1E (IntAct/BioGRID) [PMID 23455922]; CUL2 (IntAct/BioGRID) [PMID 18187417, 21145461, 26186194, 28514442, 33961781, 35468939]; CUL5 (IntAct/BioGRID) [PMID 18187417, 28514442]; DAPK3 (IntAct/BioGRID) [PMID 28514442]; DIDO1 (BioGRID) [PMID 26186194, 33961781]; DLG3 (IntAct/BioGRID) [PMID 17353931]; DPYSL2 (IntAct/BioGRID) [PMID 26186194, 28514442].
KLHDC3 interacts with DPYSL4 (IntAct/BioGRID) [PMID 28514442, 33961781]; DPYSL5 (IntAct/BioGRID) [PMID 26186194, 28514442, 33961781]; EAF1 (IntAct/BioGRID) [PMID 26186194, 28514442, 33961781]; EIF4ENIF1 (IntAct/BioGRID) [PMID 28514442, 33961781]; ELOB (IntAct/BioGRID) [PMID 18187417, 21145461, 31253590, 35468939]; ELOC (IntAct/BioGRID) [PMID 18187417, 21145461, 28514442, 35468939]; ENAH (BioGRID) [PMID 32296183]; ENO1 (BioGRID) [PMID 22658674]; FBLN5 (BioGRID) [PMID 33961781]; FBXL5 (IntAct/BioGRID) [PMID 28514442, 33961781]; FOXK1 (IntAct/BioGRID) [PMID 26186194, 28514442, 33961781]; FTL (BioGRID) [PMID 33961781]; G3BP2 (IntAct/BioGRID) [PMID 28514442, 33961781]; GLMN (IntAct/BioGRID) [PMID 28514442, 33961781]; HMCES (IntAct/BioGRID) [PMID 28514442, 33961781]; HNF4A (BIND) [PMID 14988562]; HNRNPH1 (BioGRID) [PMID 26760575]; IKZF1 (IntAct/BioGRID) [PMID 28514442, 33961781]; IMPDH1 (BioGRID) [PMID 33961781]; KRT27 (BioGRID) [PMID 33961781]; LCOR (IntAct/BioGRID) [PMID 28514442, 33961781]; LUZP1 (IntAct/BioGRID) [PMID 28514442, 33961781]; MICU3 (BioGRID) [PMID 33961781]; MISP (IntAct/BioGRID) [PMID 28514442, 33961781]; MOCS1 (IntAct/BioGRID) [PMID 26186194, 28514442, 33961781].
KLHDC3 interacts with MOV10 (BioGRID) [PMID 22658674]; MYO10 (BioGRID) [PMID 36861887]; NEDD8 (IntAct/BioGRID) [PMID 21145461, 26186194, 33961781, 35468939]; NUDCD3 (IntAct/BioGRID) [PMID 26186194, 28514442, 33961781]; NXF1 (BioGRID) [PMID 22658674]; PIP5K1A (IntAct/BioGRID) [PMID 28514442, 33961781]; POP7 (IntAct/BioGRID) [PMID 26186194, 28514442, 33961781]; RAD18 (IntAct/BioGRID) [PMID 28514442, 33961781]; RBX1 (BioGRID) [PMID 33504946, 33961781, 35468939]; RNF113A (BioGRID) [PMID 35819319]; RPL15 (IntAct/BioGRID) [PMID 28514442, 33961781]; RPP25L (IntAct/BioGRID) [PMID 26186194, 28514442, 33961781]; RPS6KA4 (IntAct/BioGRID) [PMID 28514442, 33961781]; RTKN (BioGRID) [PMID 33961781]; SKAP1 (IntAct/BioGRID) [PMID 26186194, 28514442, 33961781]; SLC31A1 (BioGRID) [PMID 33961781]; SUV39H1 (BioGRID) [PMID 33961781]; SYMPK (IntAct/BioGRID) [PMID 26186194, 28514442, 33961781]; TBL1X (IntAct/BioGRID) [PMID 28514442]; THOC3 (BioGRID) [PMID 33961781]; TNFSF12 (BioGRID) [PMID 33961781]; TRIM25 (BioGRID) [PMID 29117863]; TRIM52 (BioGRID) [PMID 33961781]; TSPYL4 (IntAct/BioGRID) [PMID 26186194, 28514442, 33961781]; UBE2M (BioGRID) [PMID 28581483].
KLHDC3 interacts with UBXN7 (IntAct/BioGRID) [PMID 18775313, 26389662, 33961781]; USP10 (IntAct/BioGRID) [PMID 26186194, 28514442, 33961781]; VDR (BioGRID) [PMID 33961781]; VSIG4 (BioGRID) [PMID 26186194, 33961781]; VWA5A (BioGRID) [PMID 33961781]; WASHC1 (BioGRID) [PMID 33961781]; WDR55 (IntAct/BioGRID) [PMID 28514442, 33961781]; XPO1 (BioGRID) [PMID 26673895]; ZNF444 (BioGRID) [PMID 33961781]; ZNF641 (BioGRID) [PMID 33961781]; ZRANB1 (BioGRID) [PMID 35944360].
KLHDC3 is in a complex with CUL2 (IntAct) [PMID 14681455, 22649776, 27222660, 34743205]; ELOB (IntAct) [PMID 14681455, 22649776, 27222660, 34743205]; ELOC (IntAct) [PMID 14681455, 22649776, 27222660, 34743205]; RBX1 (IntAct) [PMID 14681455, 22649776, 27222660, 34743205].